Phenotype: Renal tubular acidosis
Species: Homo sapiens
Database: Human Phenotype Ontology gene annotations
Description: Acidosis owing to malfunction of the kidney tubules with accumulation of metabolic acids and hyperchloremia, potentially leading to complications including hypokalemia, hypercalcinuria, nephrolithiasis and nephrocalcinosis.
Identifier: HP:0001947
Synonyms: Accumulation of acid in body due to kidney problem
Parent terms: is a Renal tubular dysfunction; is a Metabolic acidosis
Child terms with annotated genes: Renal Fanconi syndrome (25); Proximal renal tubular acidosis (11); Bicarbonate-wasting renal tubular acidosis (5); Distal renal tubular acidosis (7)

Genes with this phenotype in their diseases (27):
- IARS2 (isoleucyl-tRNA synthetase 2, mitochondrial): Leigh syndrome (ORPHA:506, very rare)
- MT-TL1 (mitochondrially encoded tRNA leucine 1 (UUA/G)): Hypertrophic cardiomyopathy with kidney anomalies due to mitochondrial DNA mutation (ORPHA:324525, occasional); Kearns-Sayre syndrome (ORPHA:480, occasional)
- JAG1 (jagged canonical Notch ligand 1): Alagille syndrome due to a JAG1 point mutation (OMIM:118450, 7/187)
- NOTCH2 (notch receptor 2): Alagille syndrome due to a NOTCH2 point mutation (OMIM:610205)
- VIPAS39 (VPS33B interacting protein, apical-basolateral polarity regulator, spe-39 homolog): arthrogryposis, renal dysfunction, and cholestasis 2 (OMIM:613404)
- SLC12A3 (solute carrier family 12 member 3): Gitelman syndrome (ORPHA:358, very rare)
- FLNA (filamin A): Melnick-Needles syndrome (OMIM:309350, 1/1)
- SLC7A7 (solute carrier family 7 member 7): Lysinuric protein intolerance (ORPHA:470, occasional)
- RMND1 (required for meiotic nuclear division 1 homolog): combined oxidative phosphorylation defect type 11 (OMIM:614922)
- SLC4A1 (solute carrier family 4 member 1 (Diego blood group)): Southeast Asian ovalocytosis (ORPHA:98868, occasional)
- CPT1A (carnitine palmitoyltransferase 1A): Carnitine palmitoyl transferase 1A deficiency (ORPHA:156, occasional); carnitine palmitoyl transferase 1A deficiency (OMIM:255120)
- PHKB (phosphorylase kinase regulatory subunit beta): Glycogen storage disease due to liver and muscle phosphorylase kinase deficiency (ORPHA:79240, occasional)
- NADK2 (NAD kinase 2, mitochondrial): Progressive encephalopathy with leukodystrophy due to DECR deficiency (ORPHA:431361, frequent)
- CLCNKB (chloride voltage-gated channel Kb): Gitelman syndrome (ORPHA:358, very rare)
- PHKG2 (phosphorylase kinase catalytic subunit gamma 2): Glycogen storage disease due to liver phosphorylase kinase deficiency (ORPHA:264580, very rare)
- CA2 (carbonic anhydrase 2): Osteopetrosis with renal tubular acidosis (ORPHA:2785, very frequent)
- EPG5 (ectopic P-granules 5 autophagy tethering factor): Vici syndrome (ORPHA:1493, frequent)
- KYNU (kynureninase): Hydroxykynureninuria (ORPHA:79155, frequent)
- TAOK1 (TAO kinase 1): developmental delay with or without intellectual impairment or behavioral abnormalities (OMIM:619575, 1/8)
- ATP6V1B1 (ATPase H+ transporting V1 subunit B1): renal tubular acidosis, distal, 2, with progressive sensorineural hearing loss (OMIM:267300)
- PHKA2 (phosphorylase kinase regulatory subunit alpha 2): Glycogen storage disease due to liver phosphorylase kinase deficiency (ORPHA:264580, very rare)
- CAD (carbamoyl-phosphate synthetase 2, aspartate transcarbamylase, and dihydroorotase): developmental and epileptic encephalopathy, 50 (OMIM:616457, 1/1)
- SLC2A2 (solute carrier family 2 member 2): Fanconi-Bickel syndrome (ORPHA:2088, very frequent)
- VPS33B (VPS33B late endosome and lysosome associated): arthrogryposis, renal dysfunction, and cholestasis 1 (OMIM:208085, 62/62)
- FBXL4 (F-box and leucine rich repeat protein 4): mitochondrial DNA depletion syndrome 13 (OMIM:615471, occasional)
- MT-ATP8 (mitochondrially encoded ATP synthase 8): Kearns-Sayre syndrome (ORPHA:480, occasional)
- RRM2B (ribonucleotide reductase regulatory TP53 inducible subunit M2B): Kearns-Sayre syndrome (ORPHA:480, occasional)

Genes in whose patients this phenotype was looked for and not seen (1):
- EPG5 : neurodevelopmental disorder with parkinsonism or other movement abnormalities (OMIM:621506, 0/8)

Further genes annotated to more specific terms (31):
ALDOB ATP6V0A4 BCS1L CLDN16 COA8 COX10 COX15 COX6B1 CTNS EHHADH FAH FASTKD2 GATA3 GATM HNF1B HNF4A IVD MT-TN MT-TS1 NDUFAF6 OCRL PC PIGA POLRMT SCO1
SCO2 SLC34A1 SLC4A4 SURF1 TACO1 UQCC2
